Gene list: Abnormal Response To Social Novelty MP:0020395
Species: Mus musculus
Database: Enrichr library MGI Mammalian Phenotype Level 4 2024
Set type: genes associated with a phenotype
Resource: http://www.informatics.jax.org/

Genes (42):
- Arhgap32 (Rho GTPase activating protein 32)
- Arhgef10 (Rho guanine nucleotide exchange factor 10)
- Arid1b (AT-rich interaction domain 1B)
- Arx (aristaless related homeobox)
- Bex3 (brain expressed X-linked 3)
- Cacng8 (calcium channel, voltage-dependent, gamma subunit 8)
- Camk2a (calcium/calmodulin-dependent protein kinase II alpha)
- Cbarp (calcium channel, voltage-dependent, beta subunit associated regulatory protein)
- Csmd3 (CUB and Sushi multiple domains 3)
- Cttnbp2 (cortactin binding protein 2)
- Cul3 (cullin 3)
- Dlgap4 (DLG associated protein 4)
- Dnajc30 (DnaJ heat shock protein family (Hsp40) member C30)
- Eif4g1 (eukaryotic translation initiation factor 4, gamma 1)
- Fmr1 (fragile X messenger ribonucleoprotein 1)
- Gabrb3 (GABRB3, gamma-aminobutyric acid type A receptor subunit beta 3)
- Hivep2 (human immunodeficiency virus type I enhancer binding protein 2)
- Iqsec2 (IQ motif and Sec7 domain 2)
- Mir501 (microRNA 501)
- Mir592 (microRNA 592)
- Ncoa7 (nuclear receptor coactivator 7)
- Nexmif (neurite extension and migration factor)
- Nfix (nuclear factor I/X)
- Pak2 (p21 (RAC1) activated kinase 2)
- Pogz (pogo transposable element with ZNF domain)
- Rab39b (RAB39B, member RAS oncogene family)
- Scn1a (sodium channel, voltage-gated, type I, alpha)
- Scn2a (sodium channel, voltage-gated, type II, alpha)
- Sh3rf2 (SH3 domain containing ring finger 2)
- Shank3 (SH3 and multiple ankyrin repeat domains 3)
- Slc24a3 (solute carrier family 24 (sodium/potassium/calcium exchanger), member 3)
- Slc6a4 (solute carrier family 6 (neurotransmitter transporter, serotonin), member 4)
- Slc9a9 (solute carrier family 9 (sodium/hydrogen exchanger), member 9)
- Spock3 (sparc/osteonectin, cwcv and kazal-like domains proteoglycan 3)
- Src (src proto-oncogene, non-receptor tyrosine kinase)
- Srpx2 (sushi-repeat-containing protein, X-linked 2)
- Tcf20 (transcription factor 20)
- Trappc9 (trafficking protein particle complex 9)
- Trim67 (tripartite motif-containing 67)
- Tsc2 (TSC complex subunit 2)
- Vrk3 (vaccinia related kinase 3)
- Wwox (WW domain-containing oxidoreductase)
